# establishment or maintenance of apical/basal cell polarity

Organism: Rattus norvegicus
Source: Gene Ontology annotations
Aspect: biological process
Evidence codes: ISO sequence orthology

Any cellular process that results in the specification, formation or maintenance polarization of a cell's architecture along its apical/basal axis so that the apical and basal regions of the cell have different membrane, extracellular matrix and sub-membrane cellular components.

Genes annotated directly (3):
- Ezr (ezrin): acts upstream of or within, ISO
- Cdc42 (cell division cycle 42): acts upstream of or within, ISO
- Ooep (oocyte expressed protein): acts upstream of or within, ISO

Further genes annotated to more specific terms (46):
- Arf4 (ARF GTPase 4)
- Camsap3 (calmodulin regulated spectrin-associated protein family, member 3)
- Cdx2 (caudal type homeo box 2)
- Crb1 (crumbs cell polarity complex component 1)
- Crb2 (crumbs cell polarity complex component 2)
- Dlg1 (discs large MAGUK scaffold protein 1)
- Dlg2 (discs large MAGUK scaffold protein 2)
- Dlg3 (discs large MAGUK scaffold protein 3)
- Dlg5 (discs large MAGUK scaffold protein 5)
- Erbin (erbb2 interacting protein)
- Fat1 (FAT atypical cadherin 1)
- Foxf1 (forkhead box F1)
- Foxj1 (forkhead box J1)
- Fscn1 (fascin actin-bundling protein 1)
- Ift20 (intraflagellar transport 20)
- Ilk (integrin-linked kinase)
- Lama1 (laminin subunit alpha 1)
- Lhx2 (LIM homeobox 2)
- Llgl1 (LLGL scribble cell polarity complex component 1)
- Lrrc1 (leucine rich repeat containing 1)
- Lrrc7 (leucine rich repeat containing 7)
- Mark2 (microtubule affinity regulating kinase 2)
- Msn (moesin)
- Mtcl1 (microtubule crosslinking factor 1)
- Myo9a (myosin IXA)
- Nherf1 (NHERF family PDZ scaffold protein 1)
- Ophn1 (oligophrenin 1)
- Pals1 (protein associated with LIN7 1, MAGUK p55 family member)
- Pard3 (par-3 family cell polarity regulator)
- Pard6a (par-6 family cell polarity regulator alpha)
- Patj (PATJ, crumbs cell polarity complex component)
- Pdcd6ip (programmed cell death 6 interacting protein)
- Prickle2 (prickle planar cell polarity protein 2)
- Prkci (protein kinase C, iota)
- Ptk7 (protein tyrosine kinase 7)
- Rhoa (ras homolog family member A)
- Scrib (scribble planar cell polarity protein)
- Sh3bp1 (SH3-domain binding protein 1)
- Spag6l (sperm associated antigen 6-like)
- Syne4 (spectrin repeat containing nuclear envelope family member 4)
- Tcf15 (transcription factor 15)
- Ttc8 (tetratricopeptide repeat domain 8)
- Vangl2 (VANGL planar cell polarity protein 2)
- Wdr1 (WD repeat domain 1)
- Wnt11 (Wnt family member 11)
- Wnt5a (Wnt family member 5A)

Identifier: GO:0035088
Parent terms: is a establishment or maintenance of bipolar cell polarity
Child terms with annotated genes: establishment of apical/basal cell polarity (23); maintenance of apical/basal cell polarity (7); establishment or maintenance of epithelial cell apical/basal polarity (42)
